# Zaki syndrome

Organism: Mus musculus
Source: Rat Genome Database disease ontology annotations
Evidence codes: IAGP association of genotype and phenotype; ISO sequence orthology

A syndrome characterized by developmental delay, progressive microcephaly, short stature, and dysmorphic features including sparse scalp hair, cupped ears, wide nose and mouth, short philtrum, and high-arched palate that has material basis in homozygous or compound heterozygous mutation in the WLS gene on chromosome 1p31.3. Additional variable features may include ocular, skeletal, cardiac, and renal anomalies.

Genes annotated directly (1):
- Wls (wntless WNT ligand secretion mediator): IAGP from MouseDO; ISO from OMIM

Identifier: DOID:0070473
Synonyms: MICROCEPHALY, PROGRESSIVE, WITH DEVELOPMENTAL DELAY, CUPPED EARS, AND DYSMORPHIC FEATURES; WLS-RELATED CONDITION; WLS SYNDROME; ZKS
Parent terms: is a autosomal recessive disease; is a microcephaly; is a syndrome; is a Congenital Abnormalities; is a Dwarfism; is a Developmental Disabilities
